Organism: Homo sapiens
Source: Harmonizome dataset GO Biological Process Annotations 2015
Set type: biological process

Genes (16):
- ABL2 (ABL proto-oncogene 2, non-receptor tyrosine kinase)
- ARF1 (ARF GTPase 1)
- CTTN (cortactin)
- DLG4 (discs large MAGUK scaffold protein 4)
- EPHB1 (EPH receptor B1)
- EPHB2 (EPH receptor B2)
- EPHB3 (EPH receptor B3)
- ITGA3 (integrin subunit alpha 3)
- ITPKA (inositol-trisphosphate 3-kinase A)
- MTMR2 (myotubularin related protein 2)
- PAK3 (p21 (RAC1) activated kinase 3)
- PICK1 (protein interacting with PRKCA 1)
- PTEN (phosphatase and tensin homolog)
- SHANK1 (SH3 and multiple ankyrin repeat domains 1)
- SHANK3 (SH3 and multiple ankyrin repeat domains 3)
- TANC1 (tetratricopeptide repeat, ankyrin repeat and coiled-coil containing 1)

Set: dendritic spine organization
A process that is carried out at the cellular level which results in the assembly, arrangement of constituent parts, or disassembly of a dendritic spine. A dendritic spine is a specialized protrusion from a neuronal dendrite and is involved in synaptic transmission. (Gene Ontology, GO_0097061)
Link: http://amigo.geneontology.org/amigo/term/GO:0097061
